Organism: Saccharomyces cerevisiae S288C
Source: Gene Ontology annotations
Aspect: molecular function
Evidence codes: IEA electronic annotation

Genes annotated directly (1):
- FAT1 (long-chain fatty acid transporter FAT1): enables, IEA

Further genes annotated to more specific terms (5):
- FAA1
- FAA2
- FAA3
- FAA4
- PCS60 (Pcs60p)

GO term: fatty acid-CoA ligase activity
Catalysis of the reaction: a fatty acid + ATP + CoA = a fatty acyl-CoA + AMP + diphosphate.
Identifier: GO:0120515
Parent terms: is a fatty acid ligase activity; is a CoA-ligase activity
Child terms with annotated genes: long-chain fatty acid-CoA ligase activity (5); medium-chain fatty acid-CoA ligase activity (3); very long-chain fatty acid-CoA ligase activity (3)
